WikiPathways 2016
Organism: Mus musculus
Source: Enrichr
Each entry lists genes taking part in a curated pathway.

ACE Inhibitor Pathway Mus musculus WP396: Ace, Nos3, Agtr2, Bdkrb2, Agtr1a, REN, Agt, Kng1
Glucocorticoid & Mineralcorticoid Metabolism Mus musculus WP495: Hsd11b2, Cyp17a1, Hsd3b1, Cyp11a1, CYP21A2, Hsd3b2, Cyp11b1, Hsd11b1
Pentose Phosphate Pathway Mus musculus WP63: Rpia, G6pdx, Rpe, Pgls, Taldo1, Pgd, Tkt
Fatty Acid Omega Oxidation Mus musculus WP33: Adh4, Aldh1a1, Aldh2, Cyp1a2, Cyp1a1, Cyp2e1, Adh7
Acetylcholine Synthesis Mus musculus WP175: Ache, Pcyt1a, Pdha1, Chka, Chat, Pemt
Synthesis and Degradation of Ketone Bodies Mus musculus WP543: Hmgcl, Hmgcs2, Oxct1, Bdh1, Acat1
Non-homologous end joining Mus musculus WP1242: Xrcc5, Xrcc6, Xrcc4, Mre11a, Prkdc, Rad50
NLR Proteins Mus musculus WP1256: Ikbkb, Rela, Cd40, Mapk8, Chuk, Erbin, Ikbkg, Ephb2
ApoE and miR-146 in inflammation and atherosclerosis Mus musculus WP3592: Tlr2, Rela, Spi1, Traf4, Irak1, Apoe, Tlr4, Nfkb2
Regulation of Cardiac Hypertrophy by miR-208 Mus musculus WP1526: Med13, Gja5, Mstn, Gata4, Myh7, Hopx
Histone modifications Mus musculus WP300: Hat1, Hdac1, Hdac2, Ehmt1, Ehmt2
